ISL2 (ISL LIM homeobox 2)
Homo sapiens, ChEA3 tissue library, skin

Content: genes co-expressed with the factor in samples of this tissue

Co-expressed genes (300):
STPG3, AC098824.6, TRIM80P, AL022578.1, AC092066.6, SEPHS1P4, FAR1P1, RP11-20I23.3, RP1-317E23.6, PRR25, CTD-2528L19.4, FAUP1, AC007562.1, GDF9, YTHDF2P1, RP11-74E24.2, CTD-2192J16.24, SUMO2P6, TAGLN2P1, PTPRR, ENPP7P14, TCEAL6, AC003006.7, KIF7, P3H3,
CTC-471J1.10, THY1, SYPL2, ESPNL, DCAF13P3, MRGPRF, RP4-775C13.1, PAH, MAGED1, SHROOM1, NCKIPSD, IGFBP6, ARHGEF25, CNTNAP1, MYL9, FKBP10, NFATC4, MRC2, RP11-628J14.1, LY6E, EVA1B, EFEMP2, PACSIN1, ADAM33, RTL8C,
AC002429.5, RGS7BP, SMPD1, AC007229.3, SPEG, RP11-556O9.3, CLIP3, TRIOBP, PDLIM7, SDF4, ZYX, MYL12AP1, GDPD5, SIM1, MUS81, CALM3, ACP2, RNF215, KCNQ4, MAP2K2, IGFBP4, CD248, AC002310.13, VASN, TMED1,
GJD3, NUMBL, ATP6V0CP3, LIMS4, GLUD1P3, NHERF2, HOXA11, SELENOM, FADS3, AC083899.1, CPZ, TWIST2, YIF1B, OAZ1, BIN1, NECAB3, PRRX2, UBTFL11, LMF2, GPSM1, FLOT1, RP11-154D6.2, SYDE1, NUDT4B, NUDT4P2,
SECTM1, HOXA10, FBLN5, CEMIP, LOXL1, ADGRB2, TMEM115, ZNF358, PKN1, CTB-50L17.10, CLEC11A, PDLIM2, G6PD, CAMK1, CD99, PCOLCE, IRAG1, CALY, ENG, TCIRG1, PEA15, TBC1D10B, KANK2, OAF, POFUT2,
CDIPT, CTD-2200P10.1, TPM2, CKAP4, B3GNT9, NID2, CD99L2, AP2M1, PLPPR2, RP11-578F21.10, FLNC, DLX6, PODN, CAVIN3, CD151, EMILIN1, PRKACA, CCDC74A, SERPINH1, PLOD1, CHPF2, AKT1S1, TUBGCP2, MXRA8, PRAF2,
CAVIN1, ADGRD1, PIP5K1C, SCYL1, TAF6, ALPK2, DMPK, CYB5R3, NUCB1, NT5C3B, ADORA1, COPE, TMEM184B, LILRA5, CD81, UCHL1, DAP, CREB3L1, TGFB1I1, LRRC24, TBX4, MBLAC1, LRFN4, TRIM8, RAB34,
DNAJB5P1, MBOAT7, FAM50A, SULF1, FBN2, APBB1, AHRR, RP11-195C7.2, CUL4B, PNPLA2, VSIR, FAM20C, SEC61A1, EHD1, CCDC102A, PAF1, C1R, PTOV1, RP11-451G4.2, TCEAL3, BCKDK, FOXF2, FXYD5, ZNF414, RAB5C,
TIGD5, EHD2, PITX1, IKBKG, ADRB1, NDUFS7, ZCCHC24, MYO1C, FAM234A, COL1A1, MYDGF, ELK1, AC005943.2, SLC39A13, KAZALD1, LMOD1, COPZ2, SLC39A7, IFT27, ANPEP, COL6A1, COL1A2, INPPL1, ABC7-42418200C9.1, CBX6,
NID1, MPG, CTD-2583A14.10, LIMS2, MAN2B2, GRINA, HIC1, LMCD1, TWIST1, MLLT1, FUZ, SAR1AP4, SAMD13, PTMS, GPR176, RCN3, EVI5L, GGTLC4P, GRK5, GPR137, SHISA5, SHISA4, NATD1, TSPAN4, AC090094.1,
NPDC1, RP11-475I24.9, LAMB2, LAYN, DRAM1, DNAJB12, TRNP1, MED16, ADGRA2, S1PR3, SYF2P1, OSR2, ITGA5, PTK7, TFE3, CCDC71L, MAF1, VKORC1, CERCAM, CAPNS1, MAPK3, CTD-2062F14.2, NLGN2, CCDC106, P4HB,
ST6GALNAC6, GABARAPL1, LIMK1, TNFRSF1A, TMEM129, QSOX1, INA, ABL1, CSDC2, ERFE, DLG4, TMEM240, CTIF, AC091493.1, SIAE, AP2A1, ZFPL1, IGFBP5, SNORC, HSPB2-C11orf52, KCTD17, DDAH2, SEMA3B, GGT7, LARP6
